# decreased cellular glutamine level

Organism: Schizosaccharomyces pombe
Source: PomBase single-locus phenotype annotations

A cell phenotype observed in the vegetative growth phase of the life cycle in which the amount of L-glutamine measured in the cell is lower than normal.

Genes whose perturbation gives this phenotype (3):
- tsc1 (Rheb GAP, hamartin Tsc1): tsc1delta (deletion, Substance quantification) PMID:14718525
- tsc2 (Rheb GAP, tuberin Tsc2): tsc2delta (deletion, Substance quantification) PMID:14718525
- vma1 (V-type ATPase V1 domain-containing subunit A): vma1delta (deletion, Substance quantification) PMID:19734666

Identifier: FYPO:0001727
Synonyms: decreased cellular glutamine level during vegetative growth; decreased cellular L-glutamine level; decreased level of glutamine in cell; reduced cellular glutamine level; reduced level of glutamine in cell
Parent terms: is a decreased level of substance in cell during vegetative growth
Child terms with annotated genes: decreased vacuolar glutamine level (1)
